Set: breast aplasia
Species: Homo sapiens
Database: Harmonizome dataset HPO Gene-Disease Associations
Description: Failure to develop and congenital absence of the breast. (Human Phenotype Ontology, HP_0100783)
Link: http://compbio.charite.de/hpoweb/showterm?id=HP:0100783
Set type: phenotype
Association: gene-phenotype associations by mapping disease genes to disease phenotypes
Measurement: association by data aggregation

Genes (30):
- SPRY4 (sprouty RTK signaling antagonist 4)
- FLRT3 (fibronectin leucine rich transmembrane protein 3)
- HESX1 (HESX homeobox 1)
- ORC6 (origin recognition complex subunit 6)
- NSMF (NMDA receptor synaptonuclear signaling and neuronal migration factor)
- IKBKG (inhibitor of nuclear factor kappa B kinase regulatory subunit gamma)
- ORC1 (origin recognition complex subunit 1)
- IL17RD (interleukin 17 receptor D)
- KCTD1 (potassium channel tetramerization domain containing 1)
- ANOS1 (anosmin 1)
- PROKR2 (prokineticin receptor 2)
- HS6ST1 (heparan sulfate 6-O-sulfotransferase 1)
- CDC6 (cell division cycle 6)
- WDR11 (WD repeat domain 11)
- KISS1R (KISS1 receptor)
- SOX10 (SRY-box transcription factor 10)
- FGFR1 (fibroblast growth factor receptor 1)
- FGF17 (fibroblast growth factor 17)
- TBX3 (T-box transcription factor 3)
- PROK2 (prokineticin 2)
- CHD7 (chromodomain helicase DNA binding protein 7)
- FGF8 (fibroblast growth factor 8)
- TP63 (tumor protein p63)
- ORC4 (origin recognition complex subunit 4)
- LMNA (lamin A/C)
- FEZF1 (FEZ family zinc finger 1)
- TACR3 (tachykinin receptor 3)
- DUSP6 (dual specificity phosphatase 6)
- CDT1 (chromatin licensing and DNA replication factor 1)
- SEMA3A (semaphorin 3A)
